Organism: Homo sapiens
Source: MSigDB 2026.2.Hs, KEGG legacy pathways

Members (115):
- RAMP1 (receptor activity modifying protein 1)
- MAPK1 (mitogen-activated protein kinase 1)
- MYL6B (myosin light chain 6B)
- KCNMA1 (potassium calcium-activated channel subfamily M alpha 1)
- AGTR1 (angiotensin II receptor type 1)
- PLCB4 (phospholipase C beta 4)
- PLA2G2C (phospholipase A2 group IIC)
- ROCK2 (Rho associated coiled-coil containing protein kinase 2)
- ITPR1 (inositol 1,4,5-trisphosphate receptor type 1)
- GNA12 (G protein subunit alpha 12)
- PLA2G12A (phospholipase A2 group XIIA)
- PLA2G5 (phospholipase A2 group V)
- MYL6 (myosin light chain 6)
- GUCY1A1 (guanylate cyclase 1 soluble subunit alpha 1)
- CYP4A22 (cytochrome P450 family 4 subfamily A member 22)
- PPP1CA (protein phosphatase 1 catalytic subunit alpha)
- ACTG2 (actin gamma 2, smooth muscle)
- KCNMB4 (potassium calcium-activated channel subfamily M regulatory beta subunit 4)
- ARHGEF11 (Rho guanine nucleotide exchange factor 11)
- JMJD7-PLA2G4B (JMJD7-PLA2G4B readthrough)
- PPP1R12B (protein phosphatase 1 regulatory subunit 12B)
- ADCY4 (adenylate cyclase 4)
- CALML6 (calmodulin like 6)
- MYLK2 (myosin light chain kinase 2)
- CACNA1F (calcium voltage-gated channel subunit alpha1 F)
- PPP1CB (protein phosphatase 1 catalytic subunit beta)
- BRAF (B-Raf proto-oncogene, serine/threonine kinase)
- RAMP3 (receptor activity modifying protein 3)
- CALML5 (calmodulin like 5)
- CALD1 (caldesmon 1)
- CACNA1D (calcium voltage-gated channel subunit alpha1 D)
- PLCB3 (phospholipase C beta 3)
- CALM1 (calmodulin 1)
- ROCK1 (Rho associated coiled-coil containing protein kinase 1)
- GNAQ (G protein subunit alpha q)
- IRAG1 (inositol 1,4,5-triphosphate receptor associated 1)
- MAPK3 (mitogen-activated protein kinase 3)
- GNAS (GNAS complex locus)
- GNA13 (G protein subunit alpha 13)
- CALCRL (calcitonin receptor like receptor)
- PPP1CC (protein phosphatase 1 catalytic subunit gamma)
- ADCY6 (adenylate cyclase 6)
- MYLK3 (myosin light chain kinase 3)
- ADORA2A (adenosine A2a receptor)
- PRKACG (protein kinase cAMP-activated catalytic subunit gamma)
- GUCY1A2 (guanylate cyclase 1 soluble subunit alpha 2)
- PRKCB (protein kinase C beta)
- ADRA1D (adrenoceptor alpha 1D)
- ADCY2 (adenylate cyclase 2)
- CYP4A11 (cytochrome P450 family 4 subfamily A member 11)
- MYH11 (myosin heavy chain 11)
- PLA2G2D (phospholipase A2 group IID)
- CALML3 (calmodulin like 3)
- PLA2G2E (phospholipase A2 group IIE)
- RAMP2 (receptor activity modifying protein 2)
- AVPR1A (arginine vasopressin receptor 1A)
- ADCY7 (adenylate cyclase 7)
- PRKCE (protein kinase C epsilon)
- PRKACB (protein kinase cAMP-activated catalytic subunit beta)
- PLA2G2A (phospholipase A2 group IIA)
- PLA2G12B (phospholipase A2 group XIIB)
- ACTA2 (actin alpha 2, smooth muscle)
- PLCB1 (phospholipase C beta 1)
- PLA2G10 (phospholipase A2 group X)
- ADRA1A (adrenoceptor alpha 1A)
- NPR2 (natriuretic peptide receptor 2)
- PRKCG (protein kinase C gamma)
- NPR1 (natriuretic peptide receptor 1)
- CALM3 (calmodulin 3)
- CACNA1C (calcium voltage-gated channel subunit alpha1 C)
- PPP1R14A (protein phosphatase 1 regulatory inhibitor subunit 14A)
- PLA2G2F (phospholipase A2 group IIF)
- PRKG1 (protein kinase cGMP-dependent 1)
- PLA2G3 (phospholipase A2 group III)
- MYLK (myosin light chain kinase)
- PPP1R12A (protein phosphatase 1 regulatory subunit 12A)
- EDNRA (endothelin receptor type A)
- MAP2K1 (mitogen-activated protein kinase kinase 1)
- PRKX (protein kinase cAMP-dependent X-linked catalytic subunit)
- ADORA2B (adenosine A2b receptor)
- PLA2G4B (phospholipase A2 group IVB)
- ARHGEF1 (Rho guanine nucleotide exchange factor 1)
- PLA2G4A (phospholipase A2 group IVA)
- CACNA1S (calcium voltage-gated channel subunit alpha1 S)
- ADCY5 (adenylate cyclase 5)
- ARHGEF12 (Rho guanine nucleotide exchange factor 12)
- AVPR1B (arginine vasopressin receptor 1B)
- PTGIR (prostaglandin I2 receptor)
- ADCY8 (adenylate cyclase 8)
- ITPR2 (inositol 1,4,5-trisphosphate receptor type 2)
- PLA2G6 (phospholipase A2 group VI)
- KCNMB1 (potassium calcium-activated channel subfamily M regulatory beta subunit 1)
- ADCY1 (adenylate cyclase 1)
- KCNMB3 (potassium calcium-activated channel subfamily M regulatory beta subunit 3)
- PLCB2 (phospholipase C beta 2)
- ITPR3 (inositol 1,4,5-trisphosphate receptor type 3)
- PRKACA (protein kinase cAMP-activated catalytic subunit alpha)
- PRKCD (protein kinase C delta)
- RAF1 (Raf-1 proto-oncogene, serine/threonine kinase)
- PRKCH (protein kinase C eta)
- ARAF (A-Raf proto-oncogene, serine/threonine kinase)
- ADRA1B (adrenoceptor alpha 1B)
- ADCY3 (adenylate cyclase 3)
- RHOA (ras homolog family member A)
- GNA11 (G protein subunit alpha 11)
- CALM2 (calmodulin 2)
- PLA2G4E (phospholipase A2 group IVE)
- MYL9 (myosin light chain 9)
- ADCY9 (adenylate cyclase 9)
- PRKCA (protein kinase C alpha)
- PLA2G1B (phospholipase A2 group IB)
- GUCY1B1 (guanylate cyclase 1 soluble subunit beta 1)
- MAP2K2 (mitogen-activated protein kinase kinase 2)
- KCNMB2 (potassium calcium-activated channel subfamily M regulatory beta subunit 2)
- PRKCQ (protein kinase C theta)

Gene list: KEGG_VASCULAR_SMOOTH_MUSCLE_CONTRACTION
Vascular smooth muscle contraction. The vascular smooth muscle cell (VSMC) is a highly specialized cell whose principal function is contraction. On contraction, VSMCs shorten, thereby decreasing the diameter of a blood vessel to regulate the blood flow and pressure. The principal mechanisms that regulate the contractile state of VSMCs are changes in cytosolic Ca2+ concentration (c). In response to vasoconstrictor stimuli, Ca2+ is mobilized from intracellular stores and/or the extracellular space to increase c in VSMCs. The increase in c, in turn, activates the Ca2+-CaM-MLCK pathway and stimulates MLC20 phosphorylation, leading to myosin-actin interactions and, hence, the development of contractile force. The sensitivity of contractile myofilaments or MLC20 phosphorylation to Ca2+ can be secondarily modulated by other signaling pathways. During receptor stimulation, the contractile force is greatly enhanced by the inhibition of myosin phosphatase. Rho/Rho kinase, PKC, and arachidonic acid have been proposed to play a pivotal role in this enhancement. The signaling events that mediate relaxation include the removal of a contractile agonist (passive relaxation) and activation of cyclic nucleotide-dependent signaling pathways in the continued presence of a contractile agonist (active relaxation). Active relaxation occurs through the inhibition of both Ca2+ mobilization and myofilament Ca2+ sensitivity in VSMCs.
Exact source: hsa04270
